Organism: Homo sapiens
Source: Harmonizome
Statements describing functions of genes distilled from biomedical publications

tbc1d17: OPTN, RAB8A, TBC1D17
  TBC1 domain family, member 17.  (NCBI Entrez Gene Database, 79735)
myosclerosis: COL6A1, COL6A2, COL6A3
ludlu1: BRCA1, BRCA2, TP53
cyp2b66: CYP2B6, NR1I2
ldhal6a: JUN, LDHAL6A
  lactate dehydrogenase A-like 6A.  (NCBI Entrez Gene Database, 160287)
tfgtec: TEC, TFG
tfiz1: GKN2, TFF1
ovariancancer: DICER1, DROSHA
  Tumors or cancer of the OVARY. These neoplasms can be benign or malignant. They are classified according to the tissue of origin, such as the surface EPITHELIUM, the stromal endocrine cells, and the totipotent GERM CELLS. (Experimental Factor Ontology, EFO_0001075)
xbp1independent: ATF6, XBP1
pi3kaktforkhead: AKT1, EGFR, FOXO1, ITGB1, PIK3CG
znf214: ARID1B, CNTNAP2, PRODH, ZNF214
  zinc finger protein 214.  (NCBI Entrez Gene Database, 7761)
ded: CASP10, CASP8, CFLAR, FADD, FAS, PEA15
kmo: KMO, OPN3
cyp2e15: ALDH2, CYP2E1
cip75: GJA1, UBQLN4
phe45leu: PRPH2, RHO
pdcd1lg2: CD274, PDCD1LG2
  programmed cell death 1 ligand 2.  (NCBI Entrez Gene Database, 80380)
cavin1: CAV1, CAVIN1
tmprss4: ITGA5, MAPK3, MIR205, PLAU, TMPRSS2, TMPRSS4
myocardiocytes: PTX3, SCN5A
pmaip1: PMAIP1, TNFRSF10B, TP63
  phorbol-12-myristate-13-acetate-induced protein 1.  (NCBI Entrez Gene Database, 5366)
chidlhood: MTHFR, RFC1
alpha1betaxdelta: GABRA4, GABRD
nol9: LAS1L, NOL9
  nucleolar protein 9.  (NCBI Entrez Gene Database, 79707)
gja3: BFSP1, CRYBB2, GJA3, GJA8, LIM2
  gap junction protein, alpha 3, 46kDa. The protein encoded by this gene is a connexin and is a component of lens fiber gap junctions. Defects in this gene are a cause of zonular pulverulent cataract type 3 (CZP3). [provided by RefSeq, Jan 2010] (NCBI Entrez Gene Database, 2700)
hunk: CFL1, ERBB2, HUNK, PPP2CA
  hormonally up-regulated Neu-associated kinase.  (NCBI Entrez Gene Database, 30811)
slc25a38: SLC19A2, SLC25A38
  solute carrier family 25, member 38. This gene is a member of the mitochondrial carrier family. The encoded protein is required during erythropoiesis and is important for the biosynthesis of heme. Mutations in this gene are the cause of autosomal congenital sideroblastic anemia.[provided by RefSeq, Mar 2010] (NCBI Entrez Gene Database, 54977)
ogfod1: EIF2S1, OGFOD1
  2-oxoglutarate and iron-dependent oxygenase domain containing 1.  (NCBI Entrez Gene Database, 55239)
sharpin: ITGB1, NFKB1, SHARPIN
  SHANK-associated RH domain interactor.  (NCBI Entrez Gene Database, 81858)
laptm5: CD1E, ITCH, LAPTM5, NEDD4
  lysosomal protein transmembrane 5. This gene encodes a transmembrane receptor that is associated with lysosomes. The encoded protein, also known as E3 protein, may play a role in hematopoiesis. [provided by RefSeq, Feb 2009] (NCBI Entrez Gene Database, 7805)

Collection: GeneRIF Biological Term Annotations
